# BZZ1

Organism: Saccharomyces cerevisiae
Source: YeastEnrichr library PPI Hubs BioGRID 2018
Set type: interaction partners of the named gene

Genes (104):
ACC1 AIM3 APC2 APP1 ATG17 ATP12 BBC1 BCK1 BNI1 BOS1 BSP1 CCC2 CDC3 CDC55 CLD1 CSE1 CSM2 DAL81 DIE2 DIG1 DIG2 DNF3 EHT1 END3 FIR1
FUS2 GAL2 GDS1 GMH1 GRR1 IMH1 INP53 IRE1 ISW1 KTR3 LAS17 LCB3 LDB17 LDS1 LPD1 LPL1 LSB5 MCM6 MEC1 MPT5 MTH1 MUK1 MYO1 MYO3 MYO5
NAB2 NDC80 NFT1 NHP6A NIP100 NIS1 NOP9 PDR11 PER33 PEX30 PEX31 PPH21 PPQ1 PRP21 QCR7 RBD2 RNQ1 RPL19B RPS26A RRP43 RRP7 SAP155 SBP1 SEN2 SHC1
SIP1 SLA1 SNA3 SPC97 SPO75 SPT21 SSB1 SSB2 SVL3 TAT1 TDA5 TGL3 TIM22 TLG2 TYE7 UBP7 UBR2 VMR1 VPS73 VRG4 VRL1 VRP1 YCK2 YMR253C YNL092W
YOR1 YOR389W YPL277C ZC2HC1A
